Organism: Homo sapiens
Source: miEAA, NPInter mature

microRNAs (6):
hsa-miR-532-3p, hsa-miR-409-5p, hsa-miR-129-2-3p, hsa-miR-384, hsa-miR-129-5p, hsa-miR-7-2-3p

microRNA set: YBEY
